Organism: Homo sapiens
Source: TransmiR v3, ChIP-seq

Level 1: binding at a predicted promoter (4):
- hsa-mir-3648-1
- hsa-mir-6724-1
- hsa-mir-10401
- hsa-mir-6724-3

Transcription factor: CDC16 (cell division cycle 16)
